# GO0050873 brown fat cell differentiation

Organism: Mus musculus
Source: miEAA, miRWalk GO mature

microRNAs (16):
mmu-miR-223-3p, mmu-miR-124-3p, mmu-miR-101a-3p, mmu-miR-17-5p, mmu-miR-27a-3p, mmu-miR-297a-5p, mmu-miR-541-5p, mmu-miR-181a-5p, mmu-miR-19b-3p, mmu-miR-199a-3p, mmu-miR-221-3p, mmu-miR-7b-5p, mmu-miR-155-5p, mmu-miR-9-5p, mmu-miR-301b-3p, mmu-miR-15a-5p
